Aspergillus niger CBS 513.88: curated Gene Ontology annotations (part 2 of 2)
Source: UniProt-GOA
Evidence codes: EXP inferred from experiment; IC inferred by curator; IDA direct assay; IEP expression pattern; IGC genomic context; IGI genetic interaction; IMP mutant phenotype; IPI physical interaction; ISA sequence alignment; ISS sequence or structural similarity; NAS non-traceable author statement; TAS traceable author statement

siroheme biosynthetic process (biological process, GO:0019354)
- An17g01480 (5-aminolevulinate synthase): acts upstream of or within, IMP PMID:22889260

sucrose catabolic process (biological process, GO:0005987)
- suc1: acts upstream of or within, IDA PMID:8358833

tRNA thio-modification (biological process, GO:0034227)
- ncs2 (Cytoplasmic tRNA 2-thiolation protein 2): involved in, ISS
- ncs6 (Cytoplasmic tRNA 2-thiolation protein 1): involved in, ISS

tRNA wobble base 5-methoxycarbonylmethyl-2-thiouridinylation (biological process, GO:0002926)
- cbr1: involved in, ISS

tRNA wobble uridine modification (biological process, GO:0002098)
- ncs2: involved in, ISS
- ncs6: involved in, ISS

tensidol A biosynthetic process (biological process, GO:1900605)
- An12g03950: acts upstream of or within, IMP PMID:21277986

tetrose metabolic process (biological process, GO:0033347)
- An11g01120: acts upstream of or within, IDA PMID:23924507

trehalose catabolic process (biological process, GO:0005993)
- An01g09290: acts upstream of or within, IMP PMID:23116628

ubiquitin-dependent protein catabolic process (biological process, GO:0006511)
- creB: involved in, ISS

vesicle-mediated transport (biological process, GO:0016192)
- An01g03190 (Exocyst complex component Sec3 PIP2-binding N-terminal domain-containing protein): acts upstream of or within, IMP PMID:24295824
- An12g01190 (t-SNARE coiled-coil homology domain-containing protein): acts upstream of or within, IMP PMID:24295824
- srgA: acts upstream of or within, IMP PMID:24295824
- An14g03790 (Sec1 family superfamily): acts upstream of or within, IMP PMID:24295824
- An11g09910 (GDP/GTP exchange factor Sec2 N-terminal domain-containing protein): acts upstream of or within, IMP PMID:24295824

xylan catabolic process (biological process, GO:0045493)
- xlnB (Probable endo-1,4-beta-xylanase B): acts upstream of or within, IDA PMID:16091777; acts upstream of or within, IDA PMID:24444997; involved in, ISS
- xlnC (Probable endo-1,4-beta-xylanase C): acts upstream of or within, IDA PMID:24084008; involved in, ISS
- xlnD (Probable exo-1,4-beta-xylosidase xlnD): acts upstream of or within, IDA PMID:18421587
- xlnR: involved in, ISS

xyloglucan catabolic process (biological process, GO:2000899)
- eglB (Probable endo-beta-1,4-glucanase B): acts upstream of or within, IDA PMID:11916668

1,3-beta-D-glucan synthase activity (molecular function, GO:0003843)
- fksA (1,3-beta-glucan synthase component FKS1): enables, ISS

15-cis-phytoene synthase activity (molecular function, GO:0046905)
- An07g00800 (Bifunctional lycopene cyclase/phytoene synthase): enables, ISS

2-methylcitrate synthase activity (molecular function, GO:0050440)
- An15g01920: enables, IDA PMID:23832368; enables, IMP PMID:23832368

3'-5' DNA helicase activity (molecular function, GO:0043138)
- mph1 (ATP-dependent DNA helicase mph1): enables, ISS

4-alpha-glucanotransferase activity (molecular function, GO:0004134)
- agtB: enables, IDA PMID:17496125
- agtA: enables, IDA PMID:17496125

5'-3' DNA helicase activity (molecular function, GO:0043139)
- chl1 (ATP-dependent DNA helicase chl1): enables, ISS

ATP binding (molecular function, GO:0005524)
- cdc123: enables, ISS

ATP hydrolysis activity (molecular function, GO:0016887)
- rrp3 (ATP-dependent rRNA helicase rrp3): enables, ISS
- chl1: enables, ISS
- mph1: enables, ISS
- ino80 (Chromatin-remodeling ATPase INO80): enables, ISS
- spb4 (ATP-dependent rRNA helicase spb4): enables, ISS

D-fuconate dehydratase activity (molecular function, GO:0047818)
- An16g05390: enables, IDA PMID:24382357

D-xylose reductase (NADPH) activity (molecular function, GO:0032866)
- xyrA: enables, IMP PMID:10760176

DNA-binding transcription factor activity (molecular function, GO:0003700)
- creA: enables, IMP PMID:11358516
- An01g00160: enables, IDA PMID:14730445; enables, IMP PMID:14730445

L-arabinitol 4-dehydrogenase activity (molecular function, GO:0050019)
- ladA (L-arabinitol 4-dehydrogenase): enables, IDA PMID:20414651

L-glutamate dehydrogenase (NADP+) activity (molecular function, GO:0004354)
- gdhA (Glutamate dehydrogenase): enables, IDA PMID:20443025

L-iditol 2-dehydrogenase (NAD+) activity (molecular function, GO:0003939)
- An07g01290: enables, IMP PMID:22245674

NADH dehydrogenase activity (molecular function, GO:0003954)
- cbr1: enables, ISS

O-methyltransferase activity (molecular function, GO:0008171)
- ktnB: enables, IMP (part of (+)-kotanin biosynthetic process; has input 4,7-dihydroxy-5-methylcoumarin; has output 7-demethylsiderin) PMID:22945023

acid phosphatase activity (molecular function, GO:0003993)
- phyB (3-phytase B): enables, IDA PMID:18683944

alpha-D-xyloside xylohydrolase activity (molecular function, GO:0061634)
- axlA: enables, EXP PMID:22033931

alpha-L-arabinofuranosidase activity (molecular function, GO:0046556)
- abfB: enables, IDA PMID:8961556; enables, IDA PMID:22944679; enables, ISS
- abfA: enables, IDA PMID:7764056; enables, IDA PMID:22460593; enables, IDA PMID:22944679

aminopeptidase activity (molecular function, GO:0004177)
- An05g00070: enables, ISS
- papA: enables, IDA PMID:15654623

arabinan endo-1,5-alpha-L-arabinosidase activity (molecular function, GO:0046558)
- abnA: enables, IDA PMID:7764386

arabinogalactan endo-1,4-beta-galactosidase activity (molecular function, GO:0031218)
- galA: enables, ISS

arylacetonitrilase activity (molecular function, GO:0047428)
- An16g00550 (Arylacetonitrilase): enables, EXP PMID:23475593; enables, EXP PMID:21892598; enables, EXP PMID:20882316
- An18g01740 (Arylacetonitrilase): enables, EXP PMID:23475593

benzoate 4-monooxygenase activity (molecular function, GO:0018664)
- bphA: enables, EXP PMID:11594739

beta-fructofuranosidase activity (molecular function, GO:0004564)
- suc1: enables, IDA PMID:8358833; enables, IMP PMID:20502893

beta-galactosidase activity (molecular function, GO:0004565)
- lacA: enables, IDA PMID:24037406; enables, IMP PMID:11956748; enables, IDA PMID:28391618

cAMP-dependent protein kinase regulator activity (molecular function, GO:0008603)
- pkaR: enables, IGI with AspGD:ASPL0000249277 PMID:12177358; enables, IMP PMID:12177358

carbamoyl-phosphate synthase (glutamine-hydrolyzing) activity (molecular function, GO:0004088)
- cpa1 (Carbamoyl phosphate synthase arginine-specific small chain): enables, ISS

carboxypeptidase activity (molecular function, GO:0004180)
- Am2: enables, IDA (part of ochratoxin A catabolic process; occurs in extracellular region; has input ochratoxin A; has output ochratoxin alpha) PMID:24947135

catalase activity (molecular function, GO:0004096)
- catR (Catalase): enables, IMP PMID:7934925

catalytic activity (molecular function, GO:0003824)
- otaA: enables, TAS (part of ochratoxin A biosynthetic process; has input acetyl-CoA; has input malonyl-CoA) PMID:27667988
- otaD: enables, TAS (part of ochratoxin A biosynthetic process; has output ochratoxin A) PMID:27667988

copper ion binding (molecular function, GO:0005507)
- AO-I (Amine oxidase): enables, IDA PMID:8620882

cutinase activity (molecular function, GO:0050525)
- An14g02170 (Probable cutinase 1): enables, ISS
- An11g00110 (Probable cutinase 2): enables, ISS

cysteine-type deubiquitinase activity (molecular function, GO:0004843)
- creB: enables, ISS

cytochrome-b5 reductase activity, acting on NAD(P)H (molecular function, GO:0004128)
- cbr1: enables, ISS

cytochrome-b5 reductase activity, acting on NADH (molecular function, GO:0090524)
- cbr1: enables, ISS

dioxygenase activity (molecular function, GO:0051213)
- An12g01320 (linoleate 8R-lipoxygenase): enables, ISA PMID:19309517
- An04g05880 (linoleate 8R-lipoxygenase): enables, ISA PMID:19309517
- An02g07930 (Peroxidase): enables, ISA PMID:19309517

dol-P-Man:Man(5)GlcNAc(2)-PP-Dol alpha-1,3-mannosyltransferase activity (molecular function, GO:0052925)
- alg3: enables, ISS

endo-1,4-beta-xylanase activity (molecular function, GO:0031176)
- xlnB: enables, IDA PMID:16091777; enables, IDA PMID:23788000; enables, IDA PMID:24444997
- xlnC: enables, IDA PMID:24084008; enables, ISS

endopeptidase activity (molecular function, GO:0004175)
- kexB: enables, IDA PMID:11561725

epoxide hydrolase activity (molecular function, GO:0004301)
- An05g00070: enables, ISS

feruloyl esterase activity (molecular function, GO:0030600)
- faeA: enables, IDA PMID:8590660; enables, IDA PMID:20801026; enables, IDA PMID:15716038
- faeB: enables, IDA PMID:7805053; enables, IDA PMID:16697997; enables, ISS

flavin-dependent halogenase activity (molecular function, GO:0140907)
- otaD: enables, ISS PMID:33391201

galactonate dehydratase activity (molecular function, GO:0008869)
- An18g04330: enables, IDA PMID:24382357
- An16g05390: enables, IDA PMID:24382357

galactosidase activity (molecular function, GO:0015925)
- aglA (Probable alpha-galactosidase A): enables, IDA PMID:1320186

galacturan 1,4-alpha-galacturonidase activity (molecular function, GO:0047911)
- pgaI: enables, ISS
- pgaA: enables, ISS

glucan exo-1,3-beta-glucosidase activity (molecular function, GO:0004338)
- exgA (Probable glucan 1,3-beta-glucosidase A): enables, ISS
- exgD (Probable glucan 1,3-beta-glucosidase D): enables, ISS

gluconate dehydratase activity (molecular function, GO:0047929)
- An16g05390: enables, IDA PMID:24382357

glucosidase activity (molecular function, GO:0015926)
- bglA: enables, IDA PMID:20181208

glutaminase activity (molecular function, GO:0004359)
- cpa1: enables, ISS

hexokinase activity (molecular function, GO:0004396)
- hxk (Phosphotransferase): enables, IDA PMID:9851713

hydrolase activity, acting on ester bonds (molecular function, GO:0016788)
- faeA: enables, IDA PMID:9310385

hydrolase activity, acting on glycosyl bonds (molecular function, GO:0016798)
- pgxA: enables, IDA PMID:16822232
- eglB: enables, IDA PMID:22893022
- aglA: enables, IMP PMID:21982820

hydrolase activity, hydrolyzing O-glycosyl compounds (molecular function, GO:0004553)
- An01g13610: enables, IDA PMID:18048915

hydroquinone:oxygen oxidoreductase activity (molecular function, GO:0052716)
- An01g13660 (L-ascorbate oxidase): enables, IDA PMID:22949265; enables, IMP PMID:21981827
- An05g02340 (laccase): enables, IMP PMID:21981827
- An11g03580 (laccase): enables, IDA PMID:22949265; enables, IMP PMID:21981827
- An03g03750 (Laccase): enables, IDA PMID:22949265; enables, IMP PMID:21981827
- An08g08450 (Extracellular dihydrogeodin oxidase/laccase): enables, IMP PMID:21981827
- An01g14010 (Laccase TilA): enables, IDA PMID:22949265; enables, IMP PMID:21981827
- An12g05810 (Multicopper oxidase): enables, IDA PMID:22949265; enables, IMP PMID:21981827

identical protein binding (molecular function, GO:0042802)
- fdc1: enables, IPI with UniProtKB:A2QHE5 PMID:26083754

inositol hexakisphosphate 3-phosphatase activity (molecular function, GO:0016158)
- phyA: enables, IDA PMID:8387447
- phyB: enables, IDA PMID:18683944

inulinase activity (molecular function, GO:0051670)
- inuA: enables, IDA PMID:23683966; enables, IDA PMID:22813590
- inuE (Extracellular exo-inulinase inuE): enables, IDA PMID:22813590

iron-sulfur cluster binding (molecular function, GO:0051536)
- nar1: enables, ISS

lipase activity (molecular function, GO:0016298)
- An16g01880: enables, IDA PMID:17636383; enables, IDA PMID:20828152; enables, IMP PMID:22112821

lycopene beta cyclase activity (molecular function, GO:0045436)
- An07g00800: enables, ISS

mRNA dihydrouridine synthase activity (molecular function, GO:0106414)
- dus3 (tRNA-dihydrouridine(47) synthase [NAD(P)(+)]): enables, ISS

magnesium ion binding (molecular function, GO:0000287)
- cdc123: enables, ISS

manganese ion binding (molecular function, GO:0030145)
- fdc1: enables, IDA PMID:26083754

mannan endo-1,4-beta-mannosidase activity (molecular function, GO:0016985)
- man26A (Mannan endo-1,4-beta-mannosidase man26A): enables, EXP PMID:21632240
- manA: enables, IDA PMID:22225502

mannitol 2-dehydrogenase activity (molecular function, GO:0050086)
- An15g05450 (Contig An15c0190, genomic contig): enables, TAS PMID:20305000

mannonate dehydratase activity (molecular function, GO:0008927)
- An16g05390: enables, IDA PMID:24382357
- An13g00920: enables, IDA PMID:24382357

mannosyl-oligosaccharide 1,2-alpha-mannosidase activity (molecular function, GO:0004571)
- mns1B (Probable mannosyl-oligosaccharide alpha-1,2-mannosidase 1B): enables, ISS

metalloaminopeptidase activity (molecular function, GO:0070006)
- apsA: enables, IDA PMID:11495983

metallocarboxypeptidase activity (molecular function, GO:0004181)
- ecm14 (Inactive metallocarboxypeptidase ecm14): NOT enables, ISS

molybdopterin synthase activity (molecular function, GO:0030366)
- cnxH: contributes to, ISS

monooxygenase activity (molecular function, GO:0004497)
- ktnC: enables, IMP (part of (+)-kotanin biosynthetic process; has output orlandin) PMID:22945023

nitrilase activity (molecular function, GO:0000257)
- An16g00550: enables, EXP PMID:21892598; enables, EXP PMID:20882316; enables, EXP PMID:23475593
- An18g01740: enables, EXP PMID:23475593

non-ribosomal peptide synthetase activity (molecular function, GO:1904091)
- otaB: enables, TAS (part of ochratoxin A biosynthetic process; has input L-phenylalanine) PMID:27667988

oligosaccharide binding (molecular function, GO:0070492)
- lacA: enables, IDA PMID:28391618

oxaloacetase activity (molecular function, GO:0030603)
- An07g08390: enables, IDA PMID:19133276

oxidoreductase activity (molecular function, GO:0016491)
- otaC: enables, TAS (part of ochratoxin A biosynthetic process) PMID:27667988

oxidoreductase activity, acting on the CH-OH group of donors, NAD or NADP as acceptor (molecular function, GO:0016616)
- An11g01120: enables, IDA PMID:23924507

pectate lyase activity (molecular function, GO:0030570)
- plyA: enables, IDA PMID:11112543; enables, ISS

pectin lyase activity (molecular function, GO:0047490)
- pelB: enables, ISS
- pelD: enables, IDA PMID:2373363; enables, ISS
- pelC: enables, ISS
- pelA: enables, IDA PMID:1934134; enables, IDA PMID:20352975; enables, IMP PMID:1934134
- pelF: enables, ISS

pectinesterase activity (molecular function, GO:0030599)
- pmeA (Pectinesterase): enables, IDA PMID:10052131

polygalacturonase activity (molecular function, GO:0004650)
- pgxC: enables, ISS
- pgaE: enables, ISS
- pgxB: enables, ISS
- pgaD: enables, ISS
- pgaC: enables, ISS
- pgaX: enables, ISS
- pgxA: enables, IDA PMID:16822232; enables, ISS
- pgaB: enables, ISS
- pgaI: enables, ISS
- pgaII: enables, ISS
- pgaA: enables, ISS

polyketide synthase activity (molecular function, GO:0016218)
- ktnS: enables, IMP (part of (+)-kotanin biosynthetic process; has input acetyl-CoA; has input malonyl-CoA; has output 4,7-dihydroxy-5-methylcoumarin) PMID:22945023

polynucleotide 5'-hydroxyl-kinase activity (molecular function, GO:0051731)
- grc3: enables, ISS

primary methylamine oxidase activity (molecular function, GO:0008131)
- AO-I: enables, IDA PMID:8620882; enables, IDA PMID:7957232

protein disulfide isomerase activity (molecular function, GO:0003756)
- pdiA: enables, IDA PMID:15837393

protein folding chaperone (molecular function, GO:0044183)
- cdc123: enables, ISS

protein homodimerization activity (molecular function, GO:0042803)
- faeB: enables, IDA PMID:15294290

protein serine kinase activity (molecular function, GO:0106310)
- atg1: enables, ISS
- sepH (Cytokinesis protein sepH): enables, ISS
- hog1 (Mitogen-activated protein kinase hog1): enables, ISS

protein tyrosine phosphatase activity (molecular function, GO:0004725)
- phyB: enables, IDA PMID:18627164

pyrimidine nucleotide-sugar transmembrane transporter activity (molecular function, GO:0015165)
- An02g08670: enables, IGI with AspGD:ASPL0000205867 PMID:26526354

quinone binding (molecular function, GO:0048038)
- AO-I: enables, IDA PMID:8620882

rhamnogalacturonan alpha-L-rhamnopyranosyl-(1->4)-alpha-D-galactopyranosyluronide lyase activity (molecular function, GO:0046576)
- rhgA: enables, IDA PMID:9212401; enables, ISS
- rhgB: enables, IDA PMID:9212401; enables, ISS

sequence-specific DNA binding (molecular function, GO:0043565)
- An01g00160: enables, IDA PMID:16709461

serine-type endopeptidase activity (molecular function, GO:0004252)
- EPR: enables, IDA PMID:23685896

sterol 3-beta-glucosyltransferase activity (molecular function, GO:0016906)
- atg26 (Sterol 3-beta-glucosyltransferase): enables, ISS

superoxide dismutase activity (molecular function, GO:0004784)
- sodC (Superoxide dismutase [Cu-Zn]): enables, ISS

tRNA binding (molecular function, GO:0000049)
- ncs6: enables, ISS

thiol oxidase activity (molecular function, GO:0016972)
- Sox (FAD/NAD(P)-binding domain-containing protein): enables, IDA PMID:22834304

ubiquitin-protein transferase activity (molecular function, GO:0004842)
- hulA: enables, ISS

xylan 1,4-beta-xylosidase activity (molecular function, GO:0009044)
- xlnD: enables, IDA PMID:18421587

zinc ion binding (molecular function, GO:0008270)
- An05g00070: enables, ISS

Golgi apparatus (cellular component, GO:0005794)
- An02g08670: located in, IDA PMID:26526354

Golgi membrane (cellular component, GO:0000139)
- atg9 (Autophagy-related protein 9): located in, ISS

cell septum (cellular component, GO:0030428)
- csmA (Chitin synthase csmA): located in, ISS
- csmB (Chitin synthase csmB): located in, ISS

cell tip (cellular component, GO:0051286)
- csmA: located in, ISS
- csmB: located in, ISS

cytoplasm (cellular component, GO:0005737)
- An05g00070: located in, ISS
- atg13 (Autophagy-related protein 13): located in, ISS
- dus3: located in, ISS
- atg4 (Probable cysteine protease atg4): located in, ISS
- atg1: located in, ISS
- An16g05420 (Glucose-6-phosphate isomerase): located in, IDA PMID:20406453
- sfh5 (Phosphatidylinositol transfer protein sfh5): located in, ISS
- hulA: located in, ISS
- sodC: located in, ISS
- atg26: located in, ISS
- cdc123: located in, ISS
- iml2 (Inclusion body clearance protein iml2): located in, ISS
- yae1: located in, ISS

cytoplasmic vesicle membrane (cellular component, GO:0030659)
- atg9: located in, ISS

cytosol (cellular component, GO:0005829)
- ncs2: located in, ISS
- ncs6: located in, ISS

endoplasmic reticulum membrane (cellular component, GO:0005789)
- atg9: located in, ISS
- sfh5: located in, ISS
- atg2 (Autophagy-related protein 2): located in, ISS
- alg3: located in, ISS

external side of fungal-type cell wall (cellular component, GO:0070263)
- AO-I: located in, IDA PMID:10896215

extracellular region (cellular component, GO:0005576)
- suc1: located in, IDA PMID:8358833
- xlnB: located in, ISS
- xlnC: located in, ISS
- phyA: located in, IDA PMID:8387447
- pgxC: located in, ISS
- An01g02880 (Ubiquitin-like domain-containing protein): located in, IDA PMID:20406453
- An02g11890 (Beta-glucuronidase): located in, EXP PMID:22443316
- pgaE: located in, ISS
- GlkA (Phosphotransferase): located in, IDA PMID:20406453
- phiA (Cell wall protein phiA): located in, ISS
- plyA: located in, ISS
- pgxB: located in, ISS
- pgaD: located in, ISS
- xynD (Beta-D-galactofuranosidase xynD): located in, EXP PMID:36521309
- abfB: located in, ISS
- axlA: located in, IDA PMID:20406453; located in, EXP PMID:22033931
- pgaC: located in, ISS
- abnA: located in, IDA PMID:7764386
- pgaX: located in, ISS
- An14g02170: located in, ISS
- pgxA: located in, ISS
- eglD (AA9 family lytic polysaccharide monooxygenase A): located in, ISS
- ecm14: located in, ISS
- pepA: located in, ISS
- abfA: located in, IDA PMID:7764056; located in, ISS
- manA: located in, IDA PMID:22225502
- galA: located in, ISS
- pgaB: located in, ISS
- Am2: is active in, IDA PMID:24947135
- pgaI: located in, ISS
- pgaII: located in, ISS
- An11g00110: located in, ISS
- pgaA: located in, ISS

fungal-type cell wall (cellular component, GO:0009277)
- An01g11010 (Crh-like protein): located in, IDA PMID:20406453
- agtB: located in, IC PMID:17496125
- agtA: located in, IC PMID:17496125

fungal-type vacuole (cellular component, GO:0000324)
- An14g05020 (Vacuolar protein 8): located in, IDA PMID:20406453

hyphal tip (cellular component, GO:0001411)
- An02g14200: located in, IMP PMID:21205013

membrane (cellular component, GO:0016020)
- An01g02880: located in, IDA PMID:20406453
- GlkA: located in, IDA PMID:20406453
- axlA: located in, IDA PMID:20406453
- An16g05420: located in, IDA PMID:20406453
- kexB: located in, IDA PMID:10618249

mitochondrial inner membrane (cellular component, GO:0005743)
- cob (Cytochrome b): located in, ISS

mitochondrial matrix (cellular component, GO:0005759)
- caf17 (Iron-sulfur cluster assembly factor IBA57 homolog, mitochondrial): located in, ISS
- cpa1: located in, ISS

mitochondrial outer membrane (cellular component, GO:0005741)
- cbr1: located in, ISS

mitochondrion (cellular component, GO:0005739)
- fksA: located in, ISS
- An02g07520 (Contig An02c0220, genomic contig): located in, IDA PMID:20406453
- nuo51: located in, IC PMID:8365409
- aox1 (Alternative oxidase): located in, IDA PMID:17046535

molybdopterin synthase complex (cellular component, GO:1990140)
- cnxG: part of, ISS
- cnxH: part of, ISS

nucleus (cellular component, GO:0005634)
- An05g00070: located in, ISS
- chl1: located in, ISS
- creA: located in, IGI with AspGD:ASPL0000004200 PMID:8359691
- dus3: located in, ISS
- brlA (C2H2 type master regulator of conidiophore development brlA): located in, ISS
- atg4: located in, ISS
- mph1: located in, ISS
- An01g00160: located in, IDA PMID:14730445
- iml2: located in, ISS
- yae1: located in, ISS

peroxisome (cellular component, GO:0005777)
- An12g08570 (Thioredoxin peroxidase): located in, IDA PMID:20406453
- catR: located in, IDA PMID:20406453
- An16g00920 (Thioredoxin peroxidase): located in, IDA PMID:20406453

phagophore assembly site (cellular component, GO:0000407)
- atg13: located in, ISS
- atg4: located in, ISS

phagophore assembly site membrane (cellular component, GO:0034045)
- atg9: located in, ISS
- atg1: located in, ISS
- atg26: located in, ISS
- atg2: located in, ISS

plasma membrane (cellular component, GO:0005886)
- fksA: located in, ISS
- An01g03120: located in, IDA PMID:22467499
- csmA: located in, ISS
- csmB: located in, ISS

respiratory chain complex I (cellular component, GO:0045271)
- nuo51: part of, IMP PMID:8365409

vacuolar membrane (cellular component, GO:0005774)
- An18g03780 (Vacuolar membrane protease): located in, ISS
- atg8: located in, ISS

vacuole (cellular component, GO:0005773)
- ecm14: located in, ISS
